microRNA set: WP87 Nucleotide Metabolism
Species: Mus musculus
Database: miEAA, miRWalk Pathways mature

microRNAs (10):
- mmu-miR-124-3p
- mmu-miR-133a-3p
- mmu-miR-19b-3p
- mmu-miR-1a-3p
- mmu-miR-206-3p
- mmu-miR-24-3p
- mmu-miR-26a-5p
- mmu-miR-27a-3p
- mmu-miR-301b-3p
- mmu-miR-9-5p
